Factor: Stat3 (signal transducer and activator of transcription 3)
Organism: Mus musculus
Source: ChIP-Atlas target genes
Method: ChIP-seq peaks within 1 kb of the transcription start site, averaged over public experiments; at most 1,000 genes are listed

Genes ranked by mean peak score (1000):
Stat3 Sbno2 Skap2 Rpl22 Jak3 Psmd3 Vps28 Pih1d1 Aldh16a1 Gtf2a2 Qtgal Irf9 Kri1 Socs3 Etv6 Lsm4 Trappc2l Galns Akt2 Tut1 Tmed7 Eif1a Sspn Gadd45b Fos
Bcl6 Tbc1d15 Tnfaip8 Ldha Cfap126 Ubb Mcl1 Rab18 Ccdc150 Il6st Gcc1 Junb Ptma Map3k1 Slc41a1 Mrpl52 Icam1 Slc25a30 Eapp Spsb1 Nfkbiz Irf1 Irf2 Scp2 C1rl
Ikzf4 Rsrc2 Kntc1 Nsmce1 Pde12 Tiparp Taf4b Ddx5 Cmtm6 Man1a Cep95 Ly6a Nup153 Sde2 Cox7a2 Eef2kmt Zfp317 Trip11 Tmem176b Tmem176a Nudcd1 Eny2 Asmt Scamp3 Csf1
Prodh Birc3 Nfkbia Rtn4 Htt Tcf4 Gstp3 Twf1 Hdac4 Stag1 Nipsnap3b H4c3 Mul1 Tbc1d32 Wdr77 Atp5pb Apobec3 Chmp4b Arid5a Bhlhe40 Rapgef6 Fastk Rab4b Muc1 Cep128
Hspa8 Stat2 Mrpl30 Mitd1 Camta1 Dynlt2a2 Dynlt2a3 Arih1 Ppp1ccb Ppp1cc Tex14 Srebf1 Hnrnpa2b1 Btg2 Flot1 Tcte3 Ccno Runx1 Vars1 D17H6S56E-5 Hapstr1 Serpinb6a Oasl1 Ermardl1 Ripk1
Stmp1 Orai1 3300002I08Rik Ermardl2 Ino80c C87436 Rps29 Rbm45 Whr1 Dxo Taf5 Zfp91 Lpxn Clk1 Myd88 Mt1 Nsun4 Cic Prps1 Map3k14 Snu13 Dnajc8 Atp5if1 Kif22 Zfp58
Crem Il18rap Pabpc1 Tedc2 Abhd11 Btbd1 Flvcr1 Crebrf Nxt1 Osbpl1a Irgm2 Nipa2 Malsu1 Cpeb4 Nfxl1 Ermard Slc39a1 H3f3b Tars1 Ankrd28 Gpcpd1 Coq10b Bltp3b Arf6 Txnip
H3c1 Tnip2 Rela Gatad2a Hsp90aa1 Cstad Zfp458 Hivep2 Elf2 Mthfsl Btg1 Znfx1 Gbp7 Asxl1 Efemp2 H4c4 Cited2 Dnaja1 Cebpd Zbtb1 Mthfs Cyrib Cpne3 Zbtb25 Ifnar2
Gpr146 Cish Dennd4b Nisch Matcap2 Eif5a Cuta Get4 Rdm1 Eloc Arl6ip1 Usp53 Ddit3 Utp23 Aars1 Bet1 Dusp1 Zfp473 Vrk3 H4c1 Zbp1 Ddx3x Gins1 Ankhd1 Rars2
Orc3 Poldip3 Ppme1 C2cd3 Amacr Map3k8 Relb Map3k5 Ube2l3 Xrcc6 Desi1 Tpt1 Dnajc13 Rpl3 Nfat5 Lag3 Psen2 Rbm12 Cpne1 Gtf2h3 Eif2b1 Rab6a Neurl2 Ctsa Polr3d
Gtf2b Hmox1 Zfyve1 Jun Ndufaf3 Ezh2 Ssbp4 Jmjd1c Trim41 Rnf38 Plec Hnrnpr Srsf7 Stat1 H2ac18 Cdk19 C1d Ppp3r1 Ddx59 H2ac19 Paqr8 Vwa5a Brca2 Noc4l Ddx51
Hnrnph2 Gla H4c12 Gtf3c6 Srsf2 Mfsd11 Actb Zbtb37 Ddit4 Snf8 Vcf1 Mtnap1 Lpp Rnf31 Psme2 Atf4 Fus Mettl21a Atg16l1 H2ax Kdm5c Cyp1b1 Txn2 Ncapd2 Mrpl51
Smarcd2 Katnb1 Ubr7 Gon7 Gm20604 Gtf2f1 Suco Fchsd2 Sugct Pcgf5 Sema6b H4c14 Ift38 1700037C18Rik Rrp12 Rpain Bin3 Selenop Arrdc2 H4c9 H4f16 Flot2 Eci2 Ndufa8 Morn5
Sltm Smc1a Ribc1 Id2 Hspa5 Tuba1b Krcc1 H2ac21 H2ac20 Smc6 Gen1 Fas Nrtn Fam220a H2bc21 Prdx1 Pgap2 Nup98 Arid3a Ergic2 Mark4 Rab27a Ftl1 Nras Dpysl2
Cdk7 Rnf19b Nop58 Plekho2 Polr2a Tnrc6b Hsd3b7 Ccnl1 Txlna Nabp1 Bard1 Mpnd Tti2 Clptm1l Mms19 Tox2 Stap2 Gramd1a P4ha1 Nup214 Malt1 H3c6 Slc3a2 Mpzl3 Adck1
H1f2 Hexim1 Irs2 Uqcrq Asxl2 Ube2s Grcc10 Ints6 H1f4 Rwdd1 Slc4a7 Vamp1 Gngt2 Abi3 Rpl41 Ppat Paics Erdr1x Maff Dnaja3 Epb41 Fgr Cltb Ttbk2 Tmtc4
Mideas Cltc Elmo2 Nme2 Mmgt1 Gspt1 Vps4a Utp14b Acsl3 Ubtd1 Btf3 Mt2 Cd81 Cd63 Txnrd1 Ttpal Huwe1 Nbeal1 Trim25 Trim30a Mettl25 Ccdc59 Map4k1 Eif3k H4c11
Zfp36l1 Ptges3 Baiap2 Lrrc28 Snrnp35 Zfp706 Zfp825 Sertad2 H4c18 Plscr1 Alyref2 C2cd2l Batf Rbfox2 Esyt1 Myo1c H2bc18 Irf8 Ppp1r16b Zc3h12a Hdac7 Wwp1 Kat6a Mmgt2 Lrrc75a
Parp16 Soat2 Ppp1r15a Plekha4 Tmem184a Aldoc Azin1 Rplp0 Gm45927 Clk2 Mzt2 Selenow Tspan4 Rps20 Pilrb1 Elf3 Calr Calm1 Hnrnph1 Itga6 Gbe1 Errfi1 Uba1 Traf7 Pdcd7
Nemp1 Plk2 Maf Treml2 Sbno1 Dennd6b Klf6 Rpp38 Tubb4b Pus7l Irak4 Rps27a Clhc1 Map3k12 Arhgef12 Trp53inp1 Setmar Zfp36 Mex3a Ten1 Acox1 Pip4p1 H3c7 Crppa Klhl24
Ints12 Gstcd Rbm27 Ripk2 Rbx1 Wsb1 Qtman Ier5 Kdm4c Fam53c Cep15 Snrnp200 1810024B03Rik Ubr1 Lamp2 Gtpbp6 Rpl17 Calm2 Magi3 Tmx3 Mknk2 Pspc1 Zmynd8 Slc35f5 Hsp90ab1
Eif2b2 Gapdh Srsf5 Tpm3 Nedd9 Ypel5 Tirap H4c8 Ier2 B230219D22Rik Smc3 Strap Ppp1r3b Cers2 Gadd45a Aacs Thumpd3 Tpi1 Ywhaz Igtp Unkl Pibf1 Dis3 Vcl Rps16
Akna Intu Tuba1c Anxa9 Arpc1b Snx10 Yars1 Vps26c S100pbp Selenot Dhx9 H3c13 Pnpo Eif4e2 Tob2 Tsc22d1 Cntrl Coa4 Gadd45g Rps9 Zfp446 Fbxo30 Mafb Pnp Btbd8
Ippk Srgap2 Fam72a Trmt10a Mttp Rnf185 Ctxn2 Arl15 Nufip2 Cpt2 Trmt2a Ranbp1 Rmp64 Sertad1 Zfand5 Prrc2a Snrpd3 Gucd1 Rassf1 Jpt1 Ctbs Cyb561 Atf6 Litaf Taco1
Tmem208 Sod1 Mrm3 Fbxl9 Glod4 Irgm1 Nfkbie Rasa1 Clpx Stn1 Gpr155 Rnh1 Ahi1 Elovl1 Phyhd1 Orc4 Mbd5 Selenbp1 Pprc1 Retsat Elmod3 Eef1a1 Paqr3 Eif4a1 Garin5a
Emc10 Nupr1 Mybpc2 Eif2b5 Tmem209 Ssmem1 Arrdc3 Rack1 Pik3ca Syt12 Ctnnb1 Casp4 Sptlc2 Rpl13 Trpm7 Eef2 Mon2 Glce H3c15 H3c14 Amd2 Amd1 Gbp2 Idh1 Actg1
Rnaset2b Ier5l Lat Dgat2 Raf1 Mcf2l Hipk3 Pros1 Pcf11 Tzmp1 Gbp5 Mplkip Gnai2 Mtfr2 Rps2 Mrpl35 Or12j3 Il2ra Mat2a Nop53 Ago3 Slc39a10 H2bc9 Topors Lgals8
Glul Gbp6 Zfp36l2 Slc12a7 Zfp595 Rab5a Gmfg Poli Med17 Smg5 Naf1 Slc9a1 Slc35e1 Dtx3l Tbc1d5 Ltbr Dnttip2 Zfp94 Smap2 Spg21 Hspa1b Dcaf15 Pcif1 Pabpc4 Rhoq
Hspa1l Hspa1a Ube2j2 Ankrd24 Tagln2 Marchf3 Rer1 Morn1 Eif4g2 Rrn3 Il3ra Lrp8 Ssh3 Phyh H2bc4 H2ac6 Helb Sqstm1 Thg1l Zfp608 Nol10 Ypel2 Sirt6 Stat5b Bcl7b
Samd4b Napg Rnaset2a Prkar1b Dnaaf5 Rundc3a Far1 Syt11 Rpl22l1 Pomc Rnf44 Tmco4 Znhit3 Rbm48 Pex1 Farp1 Cars2 Ppia H3f3a Prpf6 U2surp Uba6 Osm Hsdl2 Naa30
Ociad1 Taf13 Gpr18 Washc1 Gatd3a Crk Dmac2 B3gnt2 Miga2 Usp32 Klhl21 Ndc80 Fam76a Zfp455 Pa2g4 Abcd4 Surf2 Surf1 Elp5 Ctdnep1 Npm1 Cndp2 Ctla4 Prpf18 Disp1
Gclm Serinc5 Rps12 Atp6v0d2 Ubr5 Efcab14 Ctdsp2 Arln Ier3 Rnd3 Tmem87b Id3 Atp9a Sgk1 Edrf1 Cd164 Sf3b3 Cog4 Sfpq Akap10 Rc3h1 Gls Dedd2 Scaf11 Eif1
Itpr1 Slc39a7 Rxrb Capza1 Commd7 Srsf3 Skp1 Prkdc Mcm4 Nudt9 Ift74 Oard1 Nfya H4c17 Sptan1 Ing1 Dbi 3110009E18Rik Pcna Grk6 Srrt Proser3 Hspb6 Chchd2 Nudt8
Zc3hav1 Dnajb9 H4c2 Vegfa Rhob Rbm15b Ldlrad4 Trip4 Wdr7 Zfp457 Epc1 Zfp13 Slc7a5 Taf15 Nr6a1 Fndc3a H2-K1 Banp Bmal1 Sema4b Tspyl1 Dnajc24 Aff4 Rps8 Atxn2l
Myc Pde4b Bbc3 Peli1 Nvl Il18r1 Gfus BC005537 Il27ra Stx12 Arhgap27 Sgms1 Slc1a4 Ndufs8 Bloc1s1 Cbx3 Clic4 Arl4d Dclre1c Lmna Ifitm2 Cnksr3 Nr1d1 Hipk1 Spg11
Isca1 Wdr48 Parp9 Csrp2 Prpf4b Ube2d3 H1f3 B2m Rbm25 Inpp5a Slx1b Bola2 Nfe2l2 Smad6 P4hb Zfat Asrgl1 Sdc4 Them4 Uchl5 Ro60 Phf23 Ccsap Rbm18 Mrrf
Cd82 Fth1 Pikfyve Atp1a1 Tnpo3 Pigt Mark2 Gsr Lsmem1 Csrnp2 Cttn Heatr5b Gpatch11 Ppp3ca Rplp1 Togaram1 Klhl28 Zfp850 Sdf4 B3galt6 Bbs12 Arih2 Klf7 Ubc Slc66a1
Akr7a5 Ccnl2 Hnrnpf Usp42 Rpl39 Isy1 Rpl23 Ap1g1 Dnajb1 Ndst1 Sec23b Ctsl Med22 Nip7 Cog8 Trappc4 Rps25 Fam234b Ggct Mrpl17 Tmem87a Sting1 Ganc Tcp11l2 Shb
Pdss2 Slc66a2 Prkag2 Appl1 Snapc2 Prorsd1 Mrps24 Pim1 Slc35c1 Etnk1 Tob1 Sec24d Cul7 Gpr19 Cbln3 Psmc6 Ube2g2 Nfkb2 Kansl3 Timm9 2700049A03Rik Slc25a4 Rps3 Cul3 Rtn3
Gtf3a Uimc1 Zfp560 Atg10 Lpar6 Shc2 Bmpr1a Srsf4 Mob3c Rps26 Atp9b Mtarc2 Sri Lrfn4 Nfyb Tjp3 Odc1 Polr3gl Ada Osmr Adpgk Zfp97 Nabp2 Zfp429 Net1
